GO term: exonuclease activity
Species: Dictyostelium discoideum
Database: Gene Ontology annotations
Description: Catalysis of the hydrolysis of ester linkages within nucleic acids by removing nucleotide residues from the 3' or 5' end.
Identifier: GO:0004527
Parent terms: is a nuclease activity; is a hydrolase activity, acting on ester bonds
Child terms with annotated genes: phosphodiesterase I activity (1); DNA exonuclease activity (15); RNA exonuclease activity (30); 3'-5' exonuclease activity (36); 5'-3' exonuclease activity (12)
Aspect: molecular function
Evidence codes: IBA biological aspect of ancestor; IEA electronic annotation; ISS sequence or structural similarity

Genes annotated directly (3):
- rexo1 (RNA exonuclease 1): enables, IEA; IBA
- repG (flap structure specific endonuclease 1): enables, ISS
- rexo4 (RNA exonuclease 4): enables, IEA; IBA

Genes annotated directly: enables, IEA (4):
- DDB_G0272997 (hypothetical protein)
- DDB_G0289921 (hypothetical protein)
- xrn1 (5'-3' exoribonuclease)
- xrn2 (5'-3' exoribonuclease)

Further genes annotated to more specific terms (43):
exdl2B, DDB_G0288469, rad50, exdl2A, DDB_G0293864, DDB_G0285269, DDB_G0279967, DDB_G0292932, DDB_G0282531, DDB_G0285657, DDB_G0269988, DDB_G0274351, cpsf3, mre11, pan2, DDB_G0278757, rexo2-2, DDB_G0287447, DDB_G0293866, DDB_G0293614, DDB_G0272748, DDB_G0282387, mtmr15, dclre1, rad1,
abcH3, exo1, DDB_G0268186, apeA, DDB_G0284217, DDB_G0275089, polA, DDB_G0284015, eriA, DDB_G0286697, DDB_G0288779, exosc10, DDB_G0283189, DDB_G0285991, rexo2-1, DDB_G0287979, DDB_G0285435, polD1
